Organism: Candida albicans SC5314
Source: Gene Ontology annotations
Aspect: biological process
Evidence codes: IEA electronic annotation

Genes annotated directly (1):
- CAALFM_C600260WA (ubiquitin-conjugating protein): acts upstream of or within, IEA

GO term: negative regulation of bipolar cell growth
Any process that stops, prevents, or reduces the frequency, rate or extent of bipolar cell growth, polarized growth from both ends of a cell.
Identifier: GO:0051517
Synonyms: down regulation of bipolar cell growth; down-regulation of bipolar cell growth; downregulation of bipolar cell growth
Parent terms: is a negative regulation of unidimensional cell growth; is a regulation of bipolar cell growth
Regulates: negatively regulates bipolar cell growth
